Organism: Homo sapiens
Source: Harmonizome dataset DGIdb Drug Targets 2026
Set type: drug
Association: protein-drug associations by data aggregation and curation
Measurement: association by data aggregation

Genes (21):
CRMP1, DPYSL3, KLRC4, TPO, NOX3, TAS2R38, CYP7B1, LEP, IL2RA, HLA-B, FCGR3B, BGLAP, CTLA4, GFAP, CSF2, HLA-DRB1, CXCL8, JUN, TNF, TP53, EHMT2

Gene list: METHIMAZOLE
A member of the class of imidazoles that it imidazole-2-thione in which a methyl group replaces the hydrogen which is attached to a nitrogen. (Chemical Entities of Biological Interest Ontology, CHEBI_50673)
Link: https://dgidb.org/results?searchType=drug&searchTerms=METHIMAZOLE
